# ventriculomegaly and arthrogryposis

Organism: Homo sapiens
Source: GenCC gene-disease validity submissions

Genes (1):
- KIDINS220 (kinase D interacting substrate 220): definitive (autosomal recessive, ClinGen) PMID:19449316 PMID:22048169; strong (autosomal recessive, Labcorp Genetics (formerly Invitae)) PMID:28934391 PMID:31130284; strong (autosomal recessive, G2P) PMID:28934391 PMID:32909676; strong (autosomal recessive, PanelApp Australia) PMID:22048169 PMID:27005418

Identifier: MONDO:0859184
